Limited cutaneous systemic sclerosis ORPHA:220402
Homo sapiens, Enrichr library Orphanet Augmented 2021

Set type: genes associated with a disease
Resource: http://www.orphadata.org/

Genes (106):
SLAMF1, CTSH, TNFRSF14, CYBB, IGLC1, IGLC2, GIMAP5, NCF1C, FGR, CCR6, CCR5, FCER1G, ALOX5, SASH3, LILRB2, ITGAX, CIITA, ITGB2, CYTIP, NCF1, MNDA, PTPN6, CCN2, CD48, LY86,
FGL2, CYTH4, IGLC3, JAML, CD300A, LILRB1, CD53, CSF2RB, NFAM1, TAGAP, CASP1, VNN2, WDFY4, FCGR2C, NCF4, GIMAP8, IL10RA, LAPTM5, ITGAM, GIMAP4, JCHAIN, NOD2, LYZ, MS4A1, ALOX5AP,
MS4A14, MS4A7, IRF9, CCR2, TAP1, OAS1, TYROBP, PARVG, OAS2, CCR1, RNASE6, IGKC, HLA-DRB1, BLNK, GBP2, FCGR3A, FCGR2B, IGLL5, ARHGAP27, IRF1, IRF8, IGHG2, KIAA0319L, TAPBPL, HCK,
NCF2, IRF5, MPEG1, CTSS, IGHG1, LGALS9, PSMB9, CAV1, IGHG3, ARHGAP30, AOAH, FGD2, CLEC10A, NCF1B, PTAFR, ITGAL, CD86, IGHD, IGHA2, TLR1, RIPK3, SLAMF7, PLEK, IGHM, TYMP,
IGHA1, SELL, TNFSF10, NAPSB, LSP1, CD74
